Organism: Homo sapiens
Source: Enrichr library Orphanet Augmented 2021
Set type: genes associated with a disease
Resource: http://www.orphadata.org/

Genes (101):
- FERMT3 (FERM domain containing kindlin 3)
- SH2D3C (SH2 domain containing 3C)
- ITGB7 (integrin subunit beta 7)
- C11orf21 (chromosome 11 open reading frame 21)
- FMNL1 (formin like 1)
- PTPN7 (protein tyrosine phosphatase non-receptor type 7)
- ZNF276 (zinc finger protein 276)
- ZAP70 (zeta chain of T cell receptor associated protein kinase 70)
- NRROS (negative regulator of reactive oxygen species)
- LAPTM5 (lysosomal protein transmembrane 5)
- BTK (Bruton tyrosine kinase)
- GRK2 (G protein-coupled receptor kinase 2)
- CXorf65 (chromosome X open reading frame 65)
- ARHGAP45 (Rho GTPase activating protein 45)
- LAIR1 (leukocyte associated immunoglobulin like receptor 1)
- UNC13D (unc-13 homolog D)
- CD37 (CD37 molecule)
- NCF1B (neutrophil cytosolic factor 1B (pseudogene))
- GPR132 (G protein-coupled receptor 132)
- ICAM3 (intercellular adhesion molecule 3)
- IKZF1 (IKAROS family zinc finger 1)
- PLCB2 (phospholipase C beta 2)
- NCF4 (neutrophil cytosolic factor 4)
- RUNX3 (RUNX family transcription factor 3)
- ITGAM (integrin subunit alpha M)
- CSF2RB (colony stimulating factor 2 receptor subunit beta)
- PIK3CG (phosphatidylinositol-4,5-bisphosphate 3-kinase catalytic subunit gamma)
- NCKAP1L (NCK associated protein 1 like)
- GRAP (GRB2 related adaptor protein)
- ATP2A3 (ATPase sarcoplasmic/endoplasmic reticulum Ca2+ transporting 3)
- TMC8 (transmembrane channel like 8)
- RASAL3 (RAS protein activator like 3)
- DOK2 (docking protein 2)
- KCNAB2 (potassium voltage-gated channel subfamily A regulatory beta subunit 2)
- TLR9 (toll like receptor 9)
- PIK3R6 (phosphoinositide-3-kinase regulatory subunit 6)
- DENND4B (DENN domain containing 4B)
- FGD3 (FYVE, RhoGEF and PH domain containing 3)
- LYL1 (LYL1 basic helix-loop-helix family member)
- CD79B (CD79b molecule)
- ITGB2 (integrin subunit beta 2)
- CCDC88B (coiled-coil and HOOK domain protein 88B)
- GPSM3 (G protein signaling modulator 3)
- FUT7 (fucosyltransferase 7)
- ARHGEF1 (Rho guanine nucleotide exchange factor 1)
- TBC1D10C (TBC1 domain family member 10C)
- SAP25 (Sin3A associated protein 25)
- AKNA (AT-hook transcription factor)
- DPEP2 (dipeptidase 2)
- TMC6 (transmembrane channel like 6)
- SASH3 (SAM and SH3 domain containing 3)
- STK10 (serine/threonine kinase 10)
- ACAP1 (ArfGAP with coiled-coil, ankyrin repeat and PH domains 1)
- AVPR2 (arginine vasopressin receptor 2)
- IL16 (interleukin 16)
- CYTH4 (cytohesin 4)
- ARHGAP4 (Rho GTPase activating protein 4)
- PTPRC (protein tyrosine phosphatase receptor type C)
- GMFG (glia maturation factor gamma)
- WAS (WASP actin nucleation promoting factor)
- P2RX1 (purinergic receptor P2X 1)
- DOCK2 (dedicator of cytokinesis 2)
- SPI1 (Spi-1 proto-oncogene)
- APOBR (apolipoprotein B receptor)
- FAM78A (family with sequence similarity 78 member A)
- ITGAL (integrin subunit alpha L)
- RELT (RELT TNF receptor)
- WDFY4 (WDFY family member 4)
- ATG16L2 (autophagy related 16 like 2)
- CORO7 (coronin 7)
- CEACAM21 (CEA cell adhesion molecule 21)
- CD48 (CD48 molecule)
- LCP2 (lymphocyte cytosolic protein 2)
- NCF1C (neutrophil cytosolic factor 1C (pseudogene))
- ARHGAP9 (Rho GTPase activating protein 9)
- S1PR4 (sphingosine-1-phosphate receptor 4)
- MAP4K1 (mitogen-activated protein kinase kinase kinase kinase 1)
- TYK2 (tyrosine kinase 2)
- LINGO3 (leucine rich repeat and Ig domain containing 3)
- P2RY8 (P2Y receptor family member 8)
- RASGRP2 (RAS guanyl releasing protein 2)
- GRAPL (GRB2 related adaptor protein like)
- ARHGAP30 (Rho GTPase activating protein 30)
- SPN (sialophorin)
- VAV1 (vav guanine nucleotide exchange factor 1)
- NBEAL2 (neurobeachin like 2)
- CD53 (CD53 molecule)
- PARVG (parvin gamma)
- SIPA1 (signal-induced proliferation-associated 1)
- ADCY7 (adenylate cyclase 7)
- ARHGAP27 (Rho GTPase activating protein 27)
- CORO1A (coronin 1A)
- LSP1 (lymphocyte specific protein 1)
- MYO1F (myosin IF)
- MYO1G (myosin IG)
- MFNG (MFNG O-fucosylpeptide 3-beta-N-acetylglucosaminyltransferase)
- PIK3R5 (phosphoinositide-3-kinase regulatory subunit 5)
- RNF166 (ring finger protein 166)
- RCSD1 (RCSD domain containing 1)
- PSTPIP1 (proline-serine-threonine phosphatase interacting protein 1)
- IL3RA (interleukin 3 receptor subunit alpha)

Set: Nephrogenic syndrome of inappropriate antidiuresis ORPHA:93606
